Transcription factor: ZNF16 (zinc finger protein 16)
Species: Homo sapiens
Database: ChEA3 tissue library, ovary
Content: genes co-expressed with the factor in samples of this tissue

Co-expressed genes (300):
ZNF250, NDUFB9, MTPAP, ZNF7, ZNF252P, GSTK1, SDHD, RBM7, IFITM1, QTRT2, MYNN, KLK8, MRPS17, TATDN1, CRCP, TMEM33, PARD6B, SLC37A3, GPBP1L1, AZIN1, STK3, TMEM209, NUDT19, C6orf62, MRPL42,
SDE2, DCAF13, ZNF623, DOK5, TMEM59, CEPT1, CXCL17, TOR1AIP2, PTK2, HBP1, CD9, IFIT3, EMC2, ELOC, MIER1, EIF4E, PSENEN, SGPL1, DCUN1D1, SHQ1, UBE2D4, SLC30A7, TRIM59, UTP11, BROX,
PUF60, CNBP, CXADR, FAM76A, RPS19, MRPL13, FAM204A, GNL2, ZNF708, SDCCAG8, ACVR2A, PPP1CB, TINF2, SKIL, COX7A2L, UBE4A, ABHD16A, RP11-467J12.4, NDUFA9, STMP1, ATP6V0B, MPZL3, S1PR2, PAN3, SUGT1,
POLR1C, SMIM22, CREB3L4, EDN1, CXCL10, ILF2, LRRC28, LIN7C, LY6G6C, C10orf95, OSER1, SPCS1, PIGP, TANK, RBBP4, SH3YL1, AIRIM, UQCC1, HLA-DMA, SMU1, ARID5B, TMPRSS3, EMP2, C8orf76, RO60,
ZNF430, TMEM139, NAALADL2, C8orf33, KLK7, TM4SF1, ANKRD46, PPIL6, UFC1, POLR2K, ABT1, LMBRD1, MTCO1P7, TMEM67, HLA-DRB2, PCMTD1, SENP5, TOGARAM1, ZFAND1, CYB5R4, TMEM50B, MTCO1P49, PLSCR1, C1orf210, LRRC75A,
ZFAND6, RP5-1000K24.2, TBCCD1, RSL1D1, PRELID3B, RPS18, SLC25A3P1, FAAH2, ZNF506, PAK1IP1, ZNF519, SINHCAF, UGT2B7, BLOC1S6, GGPS1, CACUL1, SDHAF4, PEX19, PCNP, RBM48, EFNA1, BCL10, OMA1, ZNF121, YIPF6,
RPL18A, TBL1XR1, LY6E, NUDT3, ACADSB, PPA1, ATP5ME, HIBCH, RPP30, MAGT1, AFTPH, PDE12, MEAF6, CHURC1, RPS14, CCDC125, FAM133B, BPNT1, CTD-2008O4.1, MPZL2, SLC25A40, HSCB, RAB2B, SRP9, RASSF9,
DNAJC19, GPN1, ATP5PO, ST3GAL1, ZNF350, PAFAH1B2, ARMC10, VCF2, RP11-953B20.2, SCP2, RNF19A, MTND2P7, ZNF626, IMMP2L, LAMTOR3, TMEM267, SYPL1, PSME2, RNF115, SSBP1, HNRNPA1P54, CDC42, GTPBP10, LGALS17A, NCK1,
TSPAN6, ADAM17, RPL5P5, IGHVII-30-43, YIPF4, BKGD, MRPL48, MROH4P, LYRM1, PSME1, IRF6, ZNF394, OXR1, APOOL, ZNF701, AL596220.1, COX5B, PTCD3, SNX16, SERF2, EIF3E, C3orf38, UQCR10, ZNF148, WDR12,
TRAF6, TMEM68, MAT2B, INIP, IKZF5, TTC5, GEMIN2, ATRAID, POLB, ERICH5, COQ10B, RPL7P51, CAPZA2, PSMC6, RPS27, SNUPN, ZNF165, RPL21, KIAA1328, S100A13, EIF3H, FBXO3, BST2, UBE2N, AP5M1,
HLA-DRA, COX20, TMEM230, TMEM219, RPL7L1, N4BP2L1, YTHDF2, PIGC, RP11-544M22.13, RPL15, TSTD1, ZSCAN30, CRIPT, C14orf119, PNOC, SPCS2, MAP3K13, CNOT9, ATP6V1G1, MTRES1, ZNF737, NME5, BCDIN3D, PARS2, IQCK,
DERL1, CGRRF1, RPL8, FRMD4B, ING3, PDHB, CHODL, SRARP, ZNF22, CALM2, TFB2M, ATP5PB, STK33, TAF8, PPCS, CLN5, DNAAF4, CWC15, ZMPSTE24, MLF1, OSCP1, MFSD8, RP11-240B13.2, NOPCHAP1, PABPC1P12
